Transcription factor: ZNF607 (zinc finger protein 607)
Species: Homo sapiens
Database: ChEA3 tissue library, adipose
Content: genes co-expressed with the factor in samples of this tissue

Co-expressed genes (300):
ZNF214, PIGK, ZNF229, ZBED8L, SMIM13, KBTBD6, PEX12, MBLAC2, SMARCA1, WDCP, MINPP1, EXTL2, C6orf120, RAB3GAP1, IL17RB, TMEM263, COPB2, YME1L1, TIPRL, ZNF565, MSANTD4, OSTC, NKRF, GSPT2, TMEM184C,
MKRN2, G3BP2, RLIG1, RDH14, TWSG1, MORF4L2, ZNF287, SPATA18, ARL6, PRRC1, BBS12, LMAN1, PGBD1, COPB1, GPX8, FAF2, PUS3, COIL, ZNF613, CNIH1, ZSWIM3, GLT8D1, DNAAF2, C8orf48, ZNF416,
ZNF184, DDX20, ZNF112, KLHL9, CDC50A, ARMCX2, PRMT6, CLIC4, OAT, ZUP1, ALG2, DYNLT2B, CLP1, THAP1, BEX3, DSCC1, COPS8, ZNF425, COL5A2, LRRC42, CENPS, NUFIP1, MGME1, UBFD1, CDK7,
FAM171B, INTS13, YIPF5, TRAM1, COL3A1, BIVM, CHN1, TMED10, ZNF146, TBPL1, ELP2, C10orf88, ZNF239, BBS4, MCU, RAB10, KDELR2, GRSF1, FASTKD3, NUDT11, TRIM23, TLCD5, FANCF, FKTN, SIX4,
POGLUT2, METAP1, KIAA1586, SPATA31H1, PFN2, SLC39A7, ARMCX3, CLDN12, AASDH, AC084219.2, REXO4, ZNF497, TMEM117, GCC1, ARL1, DEPDC7, ATP2C1, NAT1, RBM18, MINAR1, PPIC, SMG8, ZNF155, TCTN3, DESI2,
CHST10, DPY19L1, EPRS1, AASDHPPT, PDIA6, RWDD4, GLO1, ZFP69B, ZMPSTE24, PIH1D2, TUSC3, HSBP1, SHLD3, METTL13, ZMAT3, TWF1, CCNG1, ARMCX1, RAD1, SDAD1P1, TCEAL1, ELOVL4, FKBP14, NSF, RPE,
VTA1, DCLRE1A, NIPSNAP1, PLRG1, SEC31A, ADAM9, YAE1, ZNF45, TMED7, GTF2E1, ASB7, SYNC, ELMOD2, ZNF582, ZNF627, DENR, GALNT5, ITFG1, CCDC43, THG1L, LNP1, RANBP6, ZFP1, TRMT1L, EFR3A,
TTC8, TRIM37, THAP10, MSL3B, IPO7, MTFR1, PDIA5, GTF3C4, CAND1, TMTC3, FKBPL, MED20, CBX8, ERLEC1, SERP2, PKDREJ, TRIM61, IKBIP, RARS1, TVP23C-CDRT4, POLR2B, PPAT, MBTPS1, SCRN1, CCT8,
DCAF17, ZNF616, NUDT4B, NUDT4P2, TRIAP1, DNAJB4, FKBP10, SLC2A10, HARBI1, USO1, NIPA2, EID2B, PRKAB2, CCT6A, GTF2H2C_2, RECK, ZNF230, TCEAL8, UBTD2, FKBP7, CARNMT1, CALU, RIMOC1, SLC35B2, RRAS2,
SSR1, FCF1P2, ANKRD13C, THNSL1, SLC39A6, POPDC3, PAM, GZF1, RPL32P29, BBS7, NT5DC2, SRP72, C14orf119, CBX3, CAPRIN1, BMI1, IGF2BP2, TIGAR, LURAP1L, ZBTB6, KDM5B, TXNDC15, GOLM1, TARS1, IFT80,
ZNF610, GTF2H3, DHX29, TMEM47, ADD3, FAS, ERLIN2, EXT2, TCEAL9, ADPRM, MAP3K7, TEX30, PHAX, GTPBP8, SMPDL3A, PRDX4, RP4-730K3.3, PIGN, REXO2, MORN2, DCTD, ZNF572, FSBP, ZNF286A, CUL2,
EIF2S1, BAG2, TBL2, EID2, CCNE1, ACTR10, SEC61A1, STT3A, ARF4, BFAR, ZNF501, KLHL20, MBTPS2, CPOX, RMDN2, MTPN, SDF2, DDOST, ZNF300, TWNK, EDEM3, SUMF2, DSTNP2, TM2D2, POLR3B
